Gene set: antigen receptor-mediated signaling pathway
Species: Homo sapiens
Database: Harmonizome dataset GO Biological Process Annotations 2023
Description: A series of molecular signals initiated by the cross-linking of an antigen receptor on a B or T cell. (Gene Ontology, GO_0050851)
Link: http://amigo.geneontology.org/amigo/term/GO_0050851
Set type: biological process
Association: gene-biological process associations from curated gene annotations
Measurement: association by literature curation

Genes (135):
BANK1, BCAR1, BCL10, BCL2, BLK, BLNK, BMX, BTK, BTN1A1, BTN2A1, BTN2A2, BTN2A3P, BTN3A1, BTN3A2, BTN3A3, BTNL10P, BTNL2, BTNL3, BTNL8, BTNL9, CD19, CD247, CD276, CD28, CD38,
CD3D, CD3E, CD3G, CD79A, CD79B, CD8A, CD8B, CSK, CTLA4, DENND1B, EIF2B1, EIF2B2, EIF2B3, EIF2B4, EIF2B5, ERMAP, FCHO1, FYB1, FYB2, FYN, GATA3, GNAO1, HHLA2, HLA-A, HLA-DPA1,
HLA-DRB1, HLA-DRB3, ICOSLG, IGHA1, IGHA2, IGHD, IGHE, IGHG1, IGHG2, IGHG3, IGHG4, IGHM, IGKC, IGL, IGLC1, IGLC3, IGLC7, IKBKB, IKBKG, INPP5D, ITK, KHDRBS1, LAT2, LAX1, LCK,
LCP2, LIME1, LOC102723996, MALT1, MAP3K7, MEF2C, MNDA, MOG, MS4A1, NCKAP1L, NCOR2, NFAM1, NFATC2, NFKBID, NFKBIZ, ORC3, PDE4B, PDE4D, PIK3CA, PIK3CD, PLCG1, PLCG2, PLEKHA1, PRAM1, PRKCB,
PRKD2, PTPN22, PTPRC, PTPRJ, RBCK1, RC3H1, RC3H2, RFTN1, RIPK2, RNF31, SH2B2, SKAP1, SLA2, SPG21, SPPL3, STOML2, SYK, TEC, THEMIS, THEMIS2, THY1, TNFRSF21, TRAF6, TRBC1, TRBC2,
TRDC, TRGC1, TRGC2, TXK, UBE2N, VAV3, VTCN1, WNK1, ZAP70, ZC3H12A
